Organism: Homo sapiens
Source: Gene Ontology annotations
Aspect: molecular function
Evidence codes: IEA electronic annotation

Genes annotated directly (1):
- TYMS (thymidylate synthetase): enables, IEA

Further genes annotated to more specific terms (203):
ALKBH8, AMT, ANTKMT, AS3MT, ASH1L, ASMT, ASMTL, ATIC, ATPSCKMT, BCDIN3D, BHMT, BHMT2, BUD23, CAD, CAMKMT, CARM1, CARNMT1, CMTR1, CMTR2, COMT, COMTD1, COQ3, COQ5, CSKMT, DCPH1,
DIMT1, DNMT1, DNMT3A, DNMT3B, DOT1L, DPH5, EEF1AKMT1, EEF1AKMT2, EEF1AKMT3, EEF1AKMT4, EEF2KMT, EHMT1, EHMT2, EMG1, ETFBKMT, EZH1, EZH2, FAM86B1, FAM86B2, FBL, FBLL1, FBXO11, FDXACB1, FTCD, FTSJ1,
FTSJ3, GAMT, GART, GATM, GNMT, HEMK1, HEMK2, HENMT1, HNMT, HPD, ICMT, INMT, JARID2, KDM6B, KMT2A, KMT2B, KMT2C, KMT2D, KMT5A, KMT5B, KMT5C, LCMT1, LCMT2, LRTOMT, MECOM,
MEPCE, METTL1, METTL13, METTL14, METTL15, METTL15P1, METTL16, METTL18, METTL21A, METTL21C, METTL21EP, METTL22, METTL23, METTL25B, METTL2A, METTL2B, METTL3, METTL4, METTL5, METTL6, METTL8, METTL9, MGMT, MRM1, MRM2,
MRM3, MTFMT, MTR, NDUFAF5, NDUFAF7, NNMT, NOP2, NSD1, NSD2, NSD3, NSUN2, NSUN3, NSUN4, NSUN5, NSUN5P1, NSUN5P2, NSUN6, NSUN7, NTMT1, NTMT2, OTC, PCIF1, PCMT1, PCMTD1, PCMTD2,
PEMT, PNMT, PRDM13, PRDM16, PRDM2, PRDM6, PRDM7, PRDM8, PRDM9, PRMT1, PRMT2, PRMT3, PRMT5, PRMT6, PRMT7, PRMT8, PRMT9, RNMT, RRP8, SAMTOR, SETBP1, SETD1A, SETD1B, SETD2, SETD3,
SETD4, SETD5, SETD6, SETD7, SETD9, SETDB1, SETDB2, SETMAR, SHMT1, SHMT2, SIRT7, SMYD1, SMYD2, SMYD3, SMYD4, SMYD5, SPOUT1, SUV39H1, SUV39H2, TARBP1, TFB1M, TFB2M, TGS1, THUMPD2, THUMPD3,
TMT1A, TMT1B, TP53BP1, TPMT, TRDMT1, TRMO, TRMT1, TRMT10A, TRMT10B, TRMT10C, TRMT11, TRMT112, TRMT13, TRMT1L, TRMT2A, TRMT2B, TRMT44, TRMT5, TRMT61A, TRMT61B, TRMT9B, TSLIG3A, TSLIG3B, TYW2, TYW3,
VCPKMT, WDR5, ZCCHC4

GO term: transferase activity, transferring one-carbon groups
Catalysis of the transfer of a one-carbon group from one compound (donor) to another (acceptor).
Identifier: GO:0016741
Parent terms: is a transferase activity
Child terms with annotated genes: methyltransferase activity (194); amidinotransferase activity (1); hydroxymethyl-, formyl- and related transferase activity (7); carboxyl- or carbamoyltransferase activity (2)
